Set: copz1
Organism: Homo sapiens
Source: Harmonizome dataset GeneRIF Biological Term Annotations
Set type: biological term
Association: gene-biological term associations from literature-supported statements describing functions of genes
Measurement: association by literature curation
coatomer protein complex, subunit zeta 1. This gene encodes a subunit of the cytoplasmic coatamer protein complex, which is involved in autophagy and intracellular protein trafficking. The coatomer protein complex is comprised of seven subunits and functions as the coat protein of coat protein complex (COP)I-vesicles. Alternative splicing results in multiple transcript variants. [provided by RefSeq, Nov 2012] (NCBI Entrez Gene Database, 22818)

Genes (2):
- COPZ1 (coat protein complex I subunit zeta 1)
- COPZ2 (coat protein complex I subunit zeta 2)
